Organism: Danio rerio
Source: Alliance of Genome Resources disease annotations
Evidence codes: IEA electronic annotation

Associated genes (1):
- pigs (phosphatidylinositol glycan anchor biosynthesis, class S): implicated via orthology, IEA based on PIGS (Hsa)

Disease: developmental and epileptic encephalopathy 95
A developmental and epileptic encephalopathy characterized by severely impaired global development, hypotonia, weakness, ataxia, coarse facial features, and intractable seizures that has material basis in homozygous or compound heterozygous mutation in the PIGS gene on chromosome 17q11.
Identifier: DOID:0070382
Synonyms: DEE95; early infantile epileptic encephalopathy 95; glycosylphosphatidylinositol biosynthesis defect 18; GPIBD18; GPI biosynthesis defect-18; PIGS-RELATED CONDITION
Parent terms: is a autosomal recessive disease; is a developmental and epileptic encephalopathy; is a Glycosylphosphatidylinositol Deficiency
